cerebral malaria
Danio rerio, Alliance of Genome Resources disease annotations

A malaria that involves neurologic damage resulting from blockage of the blood vessels, caused due to the infection of the red blood cells by Plasmodium species.

Identifier: DOID:14069
Synonyms: malarial encephalitis; Malaria Meningitis
Parent terms: is a malaria; is a Central Nervous System Protozoal Infections
Evidence codes: IEA electronic annotation

Associated genes (2):
- ace2 (angiotensin converting enzyme 2): implicated via orthology, IEA based on ACE2 (Hsa)
- nrg1 (neuregulin 1): implicated via orthology, IEA based on NRG1 (Hsa)
